Organism: Dictyostelium discoideum
Source: Gene Ontology annotations
Aspect: molecular function
Evidence codes: IEA electronic annotation

Genes annotated directly (1):
- wdr85 (WD40 repeat-containing protein): enables, IEA

GO term: diphthine methylesterase activity
Catalysis of the reaction: diphthine methyl ester + H2O = diphthine + H+ + methanol.
Identifier: GO:0061685
Parent terms: is a carboxylic ester hydrolase activity
